Organism: Homo sapiens
Source: KEA3, NetworKIN library
Content: substrates predicted by NetworKIN

Predicted substrates (93):
ABL2, ACP1, ALK, ARAP3, ARHGAP5, ARHGEF4, ARHGEF6, BCAR1, BCL2, BCR, BLK, CBL, CBLB, CD247, CDC42, CDH1, CDH2, CLTA, CRK, CTNNB1, CTTN, DNM1, DOK1, DOK2, EFNB1,
EFNB2, EGFR, EPHA1, EPHA2, EPHA3, EPHA4, EPHA5, EPHA7, EPHA8, EPHB1, EPHB3, EPHB4, EPHB6, ERBB4, ERF, FGFR4, FGR, FOS, FRS2, FYN, GLCE, GRB2, GRIN2B, HNRNPH3, IQGAP1,
IRS1, ITSN2, KDR, KHDRBS1, KIRREL1, L1CAM, LCK, LCP2, LYN, MAP1B, NCK1, NCK2, NECTIN2, NFKBIA, NGEF, NUMB, OCLN, PARD3, PDGFRB, PIK3CA, PIK3CB, PIK3CD, PIK3R1, PIK3R2, PIK3R3,
PLCG2, RAF1, RASA1, RRAS, SDC2, SDCBP, SH2D3C, SNX1, SRC, TAB3, TBX5, TIAM1, TNIK, VAV2, WASL, WNK1, YES1, ZFHX3

Kinase: EphB2 (EPH receptor B2)
